Organism: Canis lupus familiaris
Source: Gene Ontology annotations
Aspect: molecular function
Evidence codes: IBA biological aspect of ancestor; IEA electronic annotation

Genes annotated directly (2):
- A0A8I3P952: enables, IBA; IEA
- LOC100683099 (UL16-binding protein 1): enables, IBA

GO term: natural killer cell lectin-like receptor binding
Binding to a lectin-like natural killer cell receptor.
Identifier: GO:0046703
Synonyms: NK cell lectin-like receptor binding
Parent terms: is a signaling receptor binding
